Organism: Homo sapiens
Source: Harmonizome
Statements describing functions of genes distilled from biomedical publications

## xpamediated
Genes: RASSF1, XPA

## ccdc134
coiled-coil domain containing 134.  (NCBI Entrez Gene Database, 79879)
Genes: CCDC134, MAPK1, MAPK14, MAPK3, MAPK8, TADA2A

## kash
Genes: SYNE1, SYNE2, SYNE3, TOR1A

## cxcr3k300a
Genes: CXCR3, CXCR4

## tiaf1
TGFB1-induced anti-apoptotic factor 1.  (NCBI Entrez Gene Database, 9220)
Genes: TGFB1, MYO18A, TP53

## lta4h
leukotriene A4 hydrolase.  (NCBI Entrez Gene Database, 4048)
Genes: ALOX5AP, LTA4H

## rab36
RAB36, member RAS oncogene family.  (NCBI Entrez Gene Database, 9609)
Genes: RAB34, RAB36, RAB9A, SGSM1

## ftsj3
FtsJ homolog 3 (E. coli). Although the function of this gene is not known, the existence of this gene is supported by mRNA and EST data. A possible function of the encoded protein can be inferred from amino acid sequence similarity to the E.coli FtsJ protein and to a mouse protein possibly involved in embryogenesis. [provided by RefSeq, Jul 2008] (NCBI Entrez Gene Database, 117246)
Genes: FTSJ3, NIP7

## duo
Genes: FASN, KALRN, PAK1, SFRP5, WNT5A

## neurotrophins3
Genes: BDNF, NGF, NTF3, NTF4

## dyt11
Genes: PRKRA, SGCE, TOR1A

## nfkappabzeta
Genes: NFKB1, NFKBIZ

## xmap
Genes: APP, MAPT

## x447
Genes: APOB, LPL

## ftularensis
Genes: ITGB2, TLR2

## xrcc1280
Genes: CYP1A1, GSTM1, XRCC1

## ca10
Genes: CA10, CA8, PKDCC

## xiapbir3
Genes: DIABLO, XIAP

## cmtm2
CKLF-like MARVEL transmembrane domain containing 2. This gene belongs to the chemokine-like factor gene superfamily, a novel family that links the chemokine and the transmembrane 4 superfamilies of signaling molecules. The protein encoded by this gene may play an important role in testicular development. [provided by RefSeq, Jul 2008] (NCBI Entrez Gene Database, 146225)
Genes: CMTM2, CREB1, JUN

## molm13
Genes: FLT3, PDGFRA, PDGFRB

## pomt2
protein-O-mannosyltransferase 2. The protein encoded by this gene is an O-mannosyltransferase that requires interaction with the product of the POMT1 gene for enzymatic function. The encoded protein is found in the membrane of the endoplasmic reticulum. Defects in this gene are a cause of Walker-Warburg syndrome (WWS).[provided by RefSeq, Oct 2008] (NCBI Entrez Gene Database, 29954)
Genes: POMGNT1, POMT1, POMT2

## radioactive
Genes: ADH4, SLC24A3, SLC5A5

## immunohistochemisty
Genes: ERG, PTEN, SPINK1

## nlrp6
Genes: NLRP12, NLRP3, NLRP6

## slc25a18
solute carrier family 25 (glutamate carrier), member 18.  (NCBI Entrez Gene Database, 83733)
Genes: ATP6V1E1, CECR2, SLC25A18

## dtx3
deltex 3, E3 ubiquitin ligase. DTX3 functions as an E3 ubiquitin ligase (Takeyama et al., 2003 [PubMed 12670957]).[supplied by OMIM, Nov 2009] (NCBI Entrez Gene Database, 196403)
Genes: DTX1, DTX2, DTX3, DTX3L

## lbx1
ladybird homeobox 1. This gene and the orthologous mouse gene were found by their homology to the Drosophila lady bird early and late homeobox genes. In the mouse, this gene is a key regulator of muscle precursor cell migration and is required for the acquisition of dorsal identities of forelimb muscles. [provided by RefSeq, Jul 2008] (NCBI Entrez Gene Database, 10660)
Genes: FBXW4, LBX1, SNAI1, TGFB2, ZEB1, ZEB2

## smc5
structural maintenance of chromosomes 5.  (NCBI Entrez Gene Database, 23137)
Genes: SMC5, SMC6

## mmp9mir494sdc1
Genes: MIR494, MMP9, SDC1

## dithiocarbamate
Genes: CXCL8, HLA-DRA, HMOX1, NFKB1, VEGFA


Collection: GeneRIF Biological Term Annotations
